Organism: Danio rerio
Source: ZFIN single-gene phenotypes, by affected structure or process
Aspect: zebrafish anatomy

Genes whose perturbation gives this phenotype (31):
- ache (acetylcholinesterase (Yt blood group)): (decreased amount) em2Tg + CRISPR2-ache ZDB-PUB-240530-4
- arl6ip1 (ARL6 interacting reticulophagy regulator 1): (decreased length) AB + MO1-arl6ip1 + MO4-tp53 ZDB-PUB-120326-14; (mislocalised) AB + MO1-arl6ip1 + MO4-tp53 ZDB-PUB-120326-14; (decreased amount) AB + MO1-arl6ip1 + MO4-tp53 ZDB-PUB-120326-14; 3 more
- bace2 (beta-secretase 2): (decreased amount) AB + MO2-bace2 ZDB-PUB-210622-9
- chd7 (chromodomain helicase DNA binding protein 7): (decreased amount) zf148Tg + MO8-chd7 ZDB-PUB-160716-5; (neuron projection decreased amount) chd7<hsi3/+> ZDB-PUB-180418-60; (neuron projection decreased amount) chd7<hsi3/hsi3> ZDB-PUB-180418-60; 3 more
- chd8 (chromodomain helicase DNA binding protein 8): (spatial pattern) chd8<sa19827/+> (AB) ZDB-PUB-221115-77; (decreased amount) chd8<sa19827/+> (AB) ZDB-PUB-221115-77; (decreased ratio intestine serotonergic neuron) chd8<sa19827/+> (AB) ZDB-PUB-221115-77; 1 more
- dnmt1 (DNA methyltransferase 1): (decreased amount) dnmt1<s904/s904>; w37Tg ZDB-PUB-200515-13; (mislocalised) dnmt1<s904/s904> ZDB-PUB-200515-13
- dscama (DS cell adhesion molecule a): (decreased amount) AB + MO3-dscama ZDB-PUB-210622-9
- dscamb (DS cell adhesion molecule b): (decreased amount) AB + MO1-dscamb ZDB-PUB-210622-9
- erbb3b (erb-b2 receptor tyrosine kinase 3b): (decreased amount) AB + MO2-erbb3b ZDB-PUB-231128-3
- etv1 (ETS variant transcription factor 1): (decreased amount) em2Tg + CRISPR1-etv1 ZDB-PUB-240530-4
- flot1a (flotillin 1a): (decreased amount) em2Tg + CRISPR1-flot1a ZDB-PUB-240530-4
- fscn1a (fascin actin-bundling protein 1a): (decreased amount) fscn1a<zd1011/zd1011>; w37Tg ZDB-PUB-150122-3
- gfra1a (gdnf family receptor alpha 1a): (decreased amount) em2Tg + CRISPR1-gfra1a ZDB-PUB-240530-4; (decreased amount) WT + MO1-gfra1a ZDB-PUB-040628-1
- ihha (Indian hedgehog signaling molecule a): (decreased amount) em2Tg + MO1-ihha + MO4-tp53 ZDB-PUB-180331-4
- mab21l2 (mab-21-like 2): (decreased amount) mab21l2<au10/au10> ZDB-PUB-180331-4; (decreased amount) WT + MO1-mab21l2 + MO4-tp53 ZDB-PUB-180331-4
- mapk10 (mitogen-activated protein kinase 10): (decreased amount) mapk10<fci200/fci200> ZDB-PUB-161203-14; (decreased amount) WT + MO3-mapk10 ZDB-PUB-161203-14
- med24 (mediator complex subunit 24): (neuron projection decreased distribution) med24<w24/w24> ZDB-PUB-151222-17; (neuron projection decreased amount) med24<w24/w24> ZDB-PUB-151222-17
- nrg1 (neuregulin 1): (decreased amount) nrg1<ihb534/ihb534> ZDB-PUB-230724-43; (decreased amount) AB + MO8-nrg1 ZDB-PUB-170214-13
- oprd1b (opioid receptor, delta 1b): (decreased amount) em2Tg + CRISPR1-oprd1b ZDB-PUB-240530-4
- oprl1 (opiate receptor-like 1): (decreased amount) em2Tg + CRISPR1-oprl1 ZDB-PUB-240530-4
- paf1 (PAF1 homolog, Paf1/RNA polymerase II complex component): (absent) w37Tg + MO1-paf1 ZDB-PUB-191201-2
- rad21a (RAD21 cohesin complex component a): (decreased amount) WT + MO4-rad21a ZDB-PUB-150113-12
- ret (ret proto-oncogene receptor tyrosine kinase): (decreased amount) ret<hu2846/+> ZDB-PUB-161203-14; (decreased amount) ret<ihb309/ihb309> ZDB-PUB-230724-43; (decreased amount) WT + MO1-ret ZDB-PUB-040628-1; 4 more
- rufy3 (RUN and FYVE domain containing 3): (decreased amount) em2Tg + CRISPR1-rufy3 ZDB-PUB-240530-4
- sema3c (sema domain, immunoglobulin domain (Ig), short basic domain, secreted, (semaphorin) 3C): (decreased amount) WT + MO1-sema3c ZDB-PUB-150404-3
- sema3d (sema domain, immunoglobulin domain (Ig), short basic domain, secreted, (semaphorin) 3D): (decreased amount) WT + MO3-sema3d ZDB-PUB-150404-3
- sox10 (SRY-box transcription factor 10): (absent) sox10<t3/t3> ZDB-PUB-170217-2; (absence of anatomical entity) sox10<t3/t3>; b1331Tg ZDB-PUB-221224-21
- ufd1l (ubiquitin recognition factor in ER associated degradation 1): (decreased amount) w37Tg + CRISPR1-ufd1l ZDB-PUB-210807-14
- uhrf1 (ubiquitin-like with PHD and ring finger domains 1): (mislocalised) uhrf1<b1115/b1115>; w37Tg ZDB-PUB-200515-13
- vgf (VGF nerve growth factor inducible): (decreased amount) em2Tg + CRISPR1-vgf ZDB-PUB-240530-4
- vipb (vasoactive intestinal peptide b): (decreased amount) em2Tg + CRISPR1-vipb ZDB-PUB-240530-4

Phenotype: enteric neuron
Neuron that is part of the enteric nervous system.
Identifier: ZFA:0005775
Parent terms: is a autonomic neuron; part of enteric nervous system
